GO term: lactate transmembrane transporter activity
Species: Gallus gallus
Database: Gene Ontology annotations
Description: Enables the transfer of lactate from one side of a membrane to the other. Lactate is 2-hydroxypropanoate, CH3-CHOH-COOH; L(+)-lactate is formed by anaerobic glycolysis in animal tissues, and DL-lactate is found in sour milk, molasses and certain fruit juices.
Identifier: GO:0015129
Parent terms: is a monocarboxylic acid transmembrane transporter activity
Child terms with annotated genes: lactate:proton symporter activity (2)
Aspect: molecular function
Evidence codes: IBA biological aspect of ancestor; IEA electronic annotation

Genes annotated directly (5):
- A0A8V0ZSH6: enables, IEA
- SLC16A3 (solute carrier family 16 member 3): enables, IEA
- SLC16A7 (solute carrier family 16 member 7): enables, IBA; IEA
- SLC5A12 (solute carrier family 5 member 12): enables, IBA; IEA
- SLC5A8 (solute carrier family 5 member 8): enables, IEA
